Organism: Sus scrofa
Source: Gene Ontology annotations
Aspect: biological process
Evidence codes: IBA biological aspect of ancestor; IEA electronic annotation

Genes annotated directly: involved in, IEA (11):
DNM1 DNAJC13 WASHC4 SNX10 UBR4 AKTIP EXOC8 HOOK2 CHMP2B SNX33 RNF26

Genes annotated directly: involved in, IBA (6):
ANXA8 PI4K2A PI4K2B PLEKHF2 USP50 VPS11

Genes annotated directly: involved in, IBA; IEA (7):
- ARFGEF2 (ADP ribosylation factor guanine nucleotide exchange factor 2)
- PHETA2 (PH domain containing endocytic trafficking adaptor 2)
- VPS18 (VPS18 core subunit of CORVET and HOPS complexes)
- FHIP1B (FHF complex subunit HOOK interacting protein 1B)
- SQSTM1 (sequestosome 1)
- USP8 (ubiquitin specific peptidase 8)
- PHETA1 (PH domain containing endocytic trafficking adaptor 1)

Further genes annotated to more specific terms (12):
- VPS4B (vacuolar protein sorting 4 homolog B)
- STAM (signal transducing adaptor molecule)
- MICALL2 (MICAL like 2)
- SNF8 (SNF8 subunit of ESCRT-II)
- VPS37B (VPS37B subunit of ESCRT-I)
- RILP (Rab interacting lysosomal protein)
- SNX1 (sorting nexin 1)
- RAB11A (RAB11A, member RAS oncogene family)
- STAM2 (signal transducing adaptor molecule 2)
- VPS4A (vacuolar protein sorting 4 homolog A)
- TMCC1 (transmembrane and coiled-coil domain family 1)
- RAB27A (RAB27A, member RAS oncogene family)

GO term: endosome organization
A process that is carried out at the cellular level which results in the assembly, arrangement of constituent parts, or disassembly of endosomes.
Identifier: GO:0007032
Synonyms: endosome organisation
Parent terms: is a vesicle organization; part of endomembrane system organization
Child terms with annotated genes: multivesicular body organization (8); intralumenal vesicle formation (1); endosome membrane tubulation (3)
